# histone methyltransferase complex

Organism: Caenorhabditis elegans
Source: Gene Ontology annotations
Aspect: cellular component
Evidence codes: IBA biological aspect of ancestor; IDA direct assay

A multimeric complex that is able to catalyze the addition of methyl groups to histone proteins.

Genes annotated directly (3):
- dot-1.1 (Histone-lysine N-methyltransferase, H3 lysine-79 specific): part of, IDA PMID:23806335
- hcf-1 (Host cell factor homolog hcf-1): part of, IBA
- zfp-1 (Zinc finger protein zfp-1): part of, IDA PMID:23806335

Further genes annotated to more specific terms (23):
- lin-53 (putative histone-binding protein lin-53)
- cfp-1 (CXXC-type zinc finger protein 1)
- Y43F8C.6 (Chromatin complexes subunit BAP18;SANT domain-containing protein)
- Y48A6C.4 (Pre-rRNA-processing protein Ipi1 N-terminal domain-containing protein)
- wdr-5.2 (WD repeat-containing protein wdr-5.2)
- pis-1 (PAX-interacting protein 1)
- rbbp-5 (Retinoblastoma-binding protein homolog 5)
- wdr-5.3 (WD repeat-containing protein wdr-5.3)
- mes-2 (Histone-lysine N-methyltransferase mes-2)
- swd-2.1 (Anaphase-promoting complex subunit 4-like WD40 domain-containing protein)
- mes-6 (Polycomb protein mes-6)
- mcrs-1 (FHA domain-containing protein)
- swd-2.2 (WD_REPEATS_REGION domain-containing protein)
- wdr-5.1 (WD repeat-containing protein wdr-5.1)
- set-2 (Histone-lysine N-methyltransferase set-2)
- set-16 (PHD-type domain-containing protein)
- set-1 (Histone-lysine N-methyltransferase set-1;SET domain-containing protein)
- jmjd-3.3 (JmjC domain-containing protein)
- ash-2 (B30.2/SPRY domain-containing protein;Set1/Ash2 histone methyltransferase complex subunit ash-2)
- utx-1 (JmjC domain-containing protein)
- jmjd-3.1 (JmjC domain-containing protein;Lysine-specific demethylase jmjd-3.1)
- rba-1 (putative histone-binding protein rba-1)
- jmjd-3.2 (JmjC domain-containing protein)

Identifier: GO:0035097
Parent terms: is a methyltransferase complex; is a nuclear protein-containing complex; part of nucleoplasm
Child terms with annotated genes: ESC/E(Z) complex (4); MLL1/2 complex (3); MLL3/4 complex (10); Set1C/COMPASS complex (8)
